INSL4 (Homo sapiens): relations recorded in curated interaction databases

INSL4 interacts with ADGRV1 (BioGRID) [PMID 33961781]; HMGCS1 (BioGRID) [PMID 33961781]; NEDD4 (BioGRID) [PMID 11502596]; NEDD4L (BioGRID) [PMID 11502596, 15140763]; SGSH (BioGRID) [PMID 33961781]; TESC (BioGRID) [PMID 33961781]; UBE2I (BioGRID) [PMID 14556380]; UBR3 (BioGRID) [PMID 33961781].